# response to iron ion starvation

Organism: Candida tropicalis MYA-3404
Source: Gene Ontology annotations
Aspect: biological process
Evidence codes: IEA electronic annotation

Any process that results in a change in state or activity of a cell or an organism (in terms of movement, secretion, enzyme production, gene expression, etc.) as a result of a starvation stimulus, deprivation of iron ion.

Genes annotated directly (1):
- RAP1 (DNA-binding transcription factor): acts upstream of or within, IEA

Identifier: GO:1990641
Parent terms: is a response to metal ion starvation
